Disease: osteogenesis imperfecta type 12
Species: Xenopus tropicalis
Database: Alliance of Genome Resources disease annotations
Description: An osteogenesis imperfecta that has material basis in mutation in the SP7 gene on chromosome 12q13.
Identifier: DOID:0110348
Synonyms: OI12; OI, TYPE XII; Osteogenesis Imperfecta, Type XII
Parent terms: is a autosomal recessive disease; is a osteogenesis imperfecta
Evidence codes: IEA electronic annotation

Associated genes (1):
- sp7 (Sp7 transcription factor): implicated via orthology, IEA based on SP7 (Hsa)
